Coprinopsis cinerea: curated Gene Ontology annotations
Source: UniProt-GOA
Evidence codes: EXP inferred from experiment; IDA direct assay; ISS sequence or structural similarity; NAS non-traceable author statement

cytoplasmic vesicle (cellular component, GO:0031410)
- Cgl1 (Galectin-1): located in, IDA PMID:10931889

endomembrane system (cellular component, GO:0012505)
- Cgl1: located in, EXP PMID:10931889

extracellular matrix (cellular component, GO:0031012)
- Cgl1: located in, IDA PMID:10931889

extracellular region (cellular component, GO:0005576)
- PDH (Pyrroloquinoline quinone-dependent pyranose dehydrogenase): located in, EXP PMID:25121592
- A0A097PTA8 (Fungal defensin copsin): located in, EXP PMID:25342741
- coH1 (Class I hydrophobin 1): located in, EXP PMID:9344631

fungal-type cell wall (cellular component, GO:0009277)
- Cgl1: located in, IDA PMID:10931889

glyoxysome (cellular component, GO:0009514)
- ACU-7 (Isocitrate lyase): located in, ISS

nucleus (cellular component, GO:0005634)
- LIG4 (DNA ligase 4): located in, ISS

double-strand break repair via classical nonhomologous end joining (biological process, GO:0097680)
- LIG4: involved in, ISS

sporocarp development (biological process, GO:0030584)
- Cgl1: involved in, NAS PMID:10931889

ATP binding (molecular function, GO:0005524)
- LIM15/DMC1 homolog (LIM15/DMC1 homolog protein): enables, ISS

DNA ligase (ATP) activity (molecular function, GO:0003910)
- LIG4: enables, ISS

DNA strand exchange activity (molecular function, GO:0000150)
- LIM15/DMC1 homolog: enables, ISS

GTPase activity (molecular function, GO:0003924)
- CC-RAS (24 kDa Ras-like protein): enables, ISS

cutinase activity (molecular function, GO:0050525)
- CUT1 (Cutinase CUT1): enables, IDA PMID:19201950

double-stranded DNA binding (molecular function, GO:0003690)
- LIM15/DMC1 homolog: enables, ISS

isocitrate lyase activity (molecular function, GO:0004451)
- ACU-7: enables, ISS

lactose binding (molecular function, GO:0030395)
- Cgl1: enables, IDA PMID:8999822

methylisocitrate lyase activity (molecular function, GO:0046421)
- ACU-7: enables, ISS

single-stranded DNA binding (molecular function, GO:0003697)
- LIM15/DMC1 homolog: enables, ISS
